H3K27ac myotube hg19
Homo sapiens, Enrichr library ENCODE Histone Modifications 2015

Set type: genes marked by a histone modification in a cell type, from ChIP-seq
Resource: http://genome.ucsc.edu/ENCODE/downloads.html

Genes (1999):
CWF19L2 PGBD1 TMX2 FUS HNRNPA3 ZNF830 PMM2 GUF1 EWSR1 SIPA1L3 SSU72 KLHL22 ADAT3 NEK9 HARS1 HENMT1 VBP1 HNRNPA2B1 MAP2K7 LTV1 PRICKLE3 CTDP1 SPATA24 SPIN4 SPATA12
COMMD6 ARRDC2 TACO1 UEVLD RSU1 B9D2 PKN2 STAT1 ATAD3B TEX22 SIRT1 TRAPPC6B MAGOHB PITX3 MAP3K13 NUDT16 C19orf47 ZWINT BLOC1S5-TXNDC5 BTN2A3P ZFPL1 MRPL50 MRPS14 TBL2 CCPG1
ZNF223 NUDCD1 CCDC15 COPS3 AARSD1 C19orf25 ZNF18 SMDT1 NDUFA13 ASTE1 NOP58 MACO1 GPSM1 GON7 C1S PSIP1 SSR2 PCDHB14 FCRLA ATP5PO GSTZ1 IL31RA DDO NSMCE3 LMNB1
WASHC5 DISC2 ZNF502 TMEM183A ALG14 HDAC3 TRAPPC8 TMEM100 PIK3CA PAQR3 ZNF45 PRH1-PRR4 DCK ZC3HAV1 CDK5RAP1 RAD51C ERN1 RSRC1 SART1 FAM8A1 KCNE4 LOC255512 ADPRM TTC3 SPICE1
ISCA1 CMSS1 MIR1292 ABRA AP4M1 ZNF143 WDR7 SETD3 TRIP4 EDEM2 MIR3687 DNAJC30 VRK3 MYH2 IMPDH2 ACOX1 LOC100506895 SFRP4 ORC3 ALG1L2 ZNF132 TTC31 UTP14A EPCIP ST20
PAFAH2 LCORL B3GNT1 SNTB1 ZNF471 C12orf43 RNPC3 WIPI2 USP8 UBL7 MEOX1 H2BC13 FAM120B HSPE1-MOB4 TMEM258 MAGOH DYNLT3 BCLAF1 MRPS27 C17orf75 SFT2D1 GTSF1L AGPAT4-IT1 NUP54 HRH1
RECQL RIGI MKRN2 IFT52 NFKB1 PEX13 NOLC1 KBTBD3 ECH1 MIDEAS TTLL7 MYBPC2 PIP4P2 TLNRD1 MED16 TTC28-AS1 BTD PTRH1 NDOR1 TMEM192 SLC4A4 EIF1AD UBE2I PHKB ZNF79
UFM1 SLAIN2 POP7 FDFT1 TMEM101 TMEM144 ARL6IP1 POMT2 CDIP1 FNBP4 AMACR MRM2 LOC284751 LOC100505681 RARS2 C2orf42 APEH DCTN5 TAL2 FAM220A PROSER1 DSTN PIGA GOSR2 COXFA4
ZNF155 FASTKD1 LY6S-AS1 XRCC4 EIF5A2 NSDHL QTRT2 HSPE1 MIR4515 COQ2 NUP214 LOC100505715 ST7L EIF2B1 NKAPD1 MIGA2 PDS5A GGPS1 DNASE2 GLIPR1L1 KIAA1586 C11ORF48 TMEM41B PIGT UQCR10
MCEE DIDO1 GARIN5A DIAPH3 DRC9 FAM3C MIR3661 MRPL47 ATRIP CRPPA ZSCAN20 PHAF1 PCK2 DEMA1 TMED4 GTF2H1 YES1 IPO13 GTF2F2 CCDC174 GFOD1 RBAK EP400P1 CENPP KAT7
ACO1 PDK2 ZNF614 HPS1 CNKSR3 RPN2 PARP14 MMP19 WDPCP LOC100288846 KICS2 FANCF MAPKAPK3 UFSP2 NAA80 SNORA69 ZNF480 FAM114A2 MIR3178 CCN4 ZNF503-AS2 RAD1 PTPMT1 MAN2B1 ZBED3
LOC202781 DHODH TMEM183BP SPAG4 TMCO6 VDAC2 NDUFB6 TMEM68 ZNF81 FBXO40 CHERP PON2 NAP1L3 MDH1 MYG1 SHISA4 RASSF8 PRDX3 FBXO15 SLC35H1 GLB1 UTP23 ZNF3 GBE1 MAB21L1
HEXA NDUFA2 NUCB2 REL PEX1 GJC3 HYI IL6 CETN3 PIGP TWF1 ATAD1 ZMYM1 TMEM256-PLSCR3 LOC100129387 CD46 LOC728392 MINDY2 THADA LENG1 MTCH1 POLR1H LOC100288069 FLJ40852 RETSAT
VNN1 MTRF1L ASCC1 ZNF777 RERE ZNF292 ALDH6A1 SPCS2 GPX1 LRRC8B RPGR ARL2-SNX15 LOC100506085 LRRTM2 GLIPR1 MRPS7 LPCAT3 PROCA1 TGFB1I1 PLD3 ARSK CYB561D2 ABCD2 TRAPPC4 HERC3
ZBTB10 FMO5 PTPN23 LBX2 ATG4D PAN3 TTI2 DHRS3 LOC100131726 MIR611 EMD SLC39A9 LOC728752 MIR4754 COPS7A PDXDC2P ZNF227 LRRC73 TNFRSF11B ZNF142 LTN1 ZBED5 TENT5A ATG9A AGTPBP1
UQCRC2 AKR1A1 KRTAP1-1 UBXN8 TAF6L TRIM2 FAHD2A RELA MRPL52 DVL2 CHRNG IST1 UGGT2 PBRM1 EMC2 AHSA1 RNF135 ATR MANEA RPS6KC1 DRP2 MTHFSD PET100 SLC7A5 ZFP30
CHTF8 MTX3 DDX27 ISG15 FAM13A ANAPC16 TECPR1 NUP35 PRKACB SASH1 PMS2 YAE1 MOGS NDUFA12 TIGAR LAMB1 SLC35A3 SS18L2 HBP1 FKBP15 PGK1 LOC285074 CPSF2 KAT6B OXSM
AKAP12 TSNAX-DISC1 ZXDA GAN ZNF696 LOC100131655 SREK1IP1 SERBP1 ALKBH1 RNF167 LOC100506548 PARK7 RBM42 ZNF34 U2SURP TPT1 PPP1R9A GFER PTCD2 SETD2 IFT74 TAF5 TMEM216 ABCB8 DYNC1LI1
TOGARAM1 IGHMBP2 GMCL1 OSBPL7 PISD CINP HIBCH THOC5 CSTF3 FSAF1 PRORSD1P PCSK4 S100A13 AP5Z1 H2AC8 ARMCX1 PCDH19 DDX21 CFH LOC339803 ZSCAN2 CAPS2 COG8 RELCH RNF123
CCDC157 CENPO DTYMK ZHX1-C8orf76 KNOP1 ACYP1 RPH3AL RPS2P32 SAV1 PLEKHM1P1 PKIA BLOC1S5 ZNF805 POM121C ACLY SMIM7 HUWE1 MIR4289 SPATA6 KYAT3 OBSCN FAM86C1P TIMM13 ROPN1L LPP-AS2
N4BP2 ODR4 CD274 TBC1D25 TAF15 MIR545 FAM221B MIR3655 CTSL FTX GID4 CAPN3 ZKSCAN3 TRIM44 ARL2BP MDP1 LOC100507401 COPB1 SKIL ACVR2A ZNF548 KIF3A NUDT2 ANAPC7 MTG2
AGBL3 IFRD2 EGOT TMSB15B SF3B3 THSD1P1 RCE1 OCRL ZNF573 EFCAB14 USE1 RWDD1 TRAF5 MTIF2 ATP13A1 PDZD7 IZUMO1 LOC100132352 NSL1 NCAPH2 JARID2 C8orf33 PSMG1 SCYL2 CD109
ATP6V1C1 JPX HNRNPA1L2 TBL1X HLA-H TEKT4P2 PHOSPHO2 SMPD1 STAG3L4 SENP3 MDGA1 NDUFB5 LOC647979 PRKAA1 CDK11A STMN1 LRRC47 ECSIT WFS1 GTPBP10 GNPAT CNOT8 RPS13 EPM2A CPA6
TRMT2B RNF32 RIOX1 CSF3 ARL6IP4 ZNF764 TMEM160 CHUK CYB561D1 TMEM260 ZNF585A NCOA7 AP5M1 EXPH5 OSBP RPF2 VPS13C MEAK7 NOP53 MIR4270 FAM149B1 TOR3A SSBP1 PCDHGB2 GPER1
MARCHF6 SHARPIN VPS54 ZNF718 ZNF517 YJU2 RWDD2B MADD MPST KLHDC1 CDC26 SFI1 LOC100506939 ATP6AP1 UBAP2 ZNF134 SETD4 STAM TRIP11 MIR3065 C4orf51 NIPBL ZNF12 CENPW POLDIP3
GAS2L3 LOC283481 HMOX1 ZNF670 LEO1 PKMYT1 MIR760 DCPH1 ARL2 MED8 PPP1R12C LACC1 QRSL1 FAN1 FANCC LOC727915 SERGEF TTC14 CRBN KCNAB2 PPP2R5E LOC340037 ZNF747 CTDSP1 PTAR1
BEND7 TBCE SNORD16 PPP4C SFSWAP ULBP3 ZNF784 U2AF1L4 ZDHHC24 BRCA1 GFPT1 POFUT4 GLI4 CCDC191 MED18 ARF4 RBIS DUSP6 SYNCRIP OSCP1 RPE FZD1 ALG6 ING4 CDNF
DONSON EMC9 THOC7 HDDC3 SDE2 UBR1 TMEM65 DCAF1 DBF4B RBM22 TAF13 CISH TMEM9B OTULIN ATG4B RSAD1 ALAS1 AKIRIN2-AS1 CHST2 PJA1 DARS2 APMAP MYH1 USP38 PSMG2
ZNF321P RNF8 HELQ MYOZ1 CCT6B USP46 ZNF484 TPX2 CDK11B LENEP SLBP HYCC2 CLCF1 ATP6V0D1 LOC100130581 NCBP1 ATG10 TMEM18 ATP5MK UBTD1 COPE GBP3 EIF3B SESN2 CARD8-AS1
ZNF341 BTN2A1 PEX11B KRABD4 PCDHGA1 BIRC3 PPP2R3C NME1-NME2 ARAF PUS7 NDUFA5 ZFYVE19 ATG3 YBEY MDFIC AIMP2 IL17B UTS2B LOC100505702 SLC10A3 IPO11 CFAP68 EMG1 ERI3 TMEM256
ZNF782 RPL23 CTSD HS1BP3 SUGT1P3 MDM4 COX7C MRPS9 SLC47A2 AGPAT4 TMEM71 CDKN2AIP TMEM39A TIGD4 AP3M1 ATPSCKMT APOO UQCC3 PCYT1A TRPM7 CASP4 IFT56 ALG9 TRMT1L SNORA5B
C20orf141 AFG3L1P SRFBP1 TAF1A HIC1 FNDC5 TMEM44 EXO5 RPLP1 PCBD2 TYW1 CERS5 RFC3 MAPK8IP3 ARMCX4 NAGPA LAMA2 RBM25 ATF6B SNX4 TMEM116 LOC154822 GNE LRWD1 LOC100507250
MAP3K4 ACOT8 PAM INO80B TUBE1 GNAQ TOR1AIP1 ARPC1A KLHDC4 PARPBP TOP1MT VPS13B WASHC2C MCMBP NSUN3 CLTC PLXNA2 TFIP11 URGCP ZBTB35 NENF AFG3L2 MRPL43 GTF2E1 MRPL34
ZNF546 EDC3 MPC1 CDC5L LOC100289178 DYNC2I1 EIF4B POLE4 MRM1 FARSB KBTBD2 EXOSC4 CDK7 ARMC1 IFIT3 C15orf40 LOC100506844 KREMEN2 SUPT6H VTI1A GNPDA1 FRMPD1 GRWD1 TTC23L PACRGL
TTF1 POP4 ZNF75A RPS27 MCPH1 ZW10 ERO1A RBM7 SPG21 TNFAIP3 NUDT1 LOC647323 ANKRD17 LOC100507589 MRPL49 FGFR1OP2 PIGK BCAT2 VCF2 TAS1R3 ARHGAP26 ATG4C JOSD2 ARL5B MYMK
UGDH PPP2R5D TRIM37 NAGLU DDX41 CCT2 HINT2 GNPNAT1 PHPT1 DENND4A PNKP ZNF726 ITGA10 VPS35 FMO4 SLC25A25 TTPAL CAMLG WDR6 MOB3C LOC100132987 ZBP1 DICER1 PRDM1 HNRNPC
ELOB C1RL ZNF33B LOC100132707 GPALPP1 ANKFY1 BBS9 TRAPPC11 ZNF583 BCAS2 RFK LOC100289495 ELAVL2 PFDN5 ARFGAP2 TIGD7 ZNF765 RYBP PLEKHS1 EIF3J TMX2-CTNND1 MIR4263 KPRP KIF20A SPTY2D1
PEX7 NAA60 ANGPTL1 MVD ZNF709 AURKAIP1 LOC100272217 ZC3HC1 ZNF304 MUTYH PXMP4 YWHAQ CRELD1 DNAJC19 NOL6 INO80B-WBP1 BTAF1 CZIB SENP3-EIF4A1 PDE7B RING1 KBTBD6 DMAC2 ZNF615 DPP3
TM9SF3 CLTA NT5C DHX8 EXOC5 ACADS IRF1 C1D POLDIP2 C6orf132 FZD8 RPPH1 SUCO BUD13 QPCTL MIX23 TAF2 IRGQ ANKHD1 DDX59 PGBD4 TMEM25 SKA3 ZNF513 USP3
INTS15 POLB POLR3D NECAP1 RAPGEF3 NT5C3A NAP1L4 DENND2C HSD17B11 ZNF214 CEP43 ZC3H7A RPL32P3 FITM1 OXTR PRXL2B ZSCAN30 TMEM140 TMEM214 TMEM182 ACTG1 TCTN1 ZC3HAV1L DDX20 AP1AR
PAXBP1 CDKL3 STT3A ZFP82 EMC4 LINC00526 LINC02913 FPGT CTSA SRPX UCHL3 TRIAP1 SREBF2 BOC INO80 PKIG GGCT TMEM126A NAA50 MTHFD2L N4BP1 HCG25 PTGER4 PARP16 EXOSC6
MRPL10 SQLE IPMK SAT1 SLC1A4 INTS5 CSNK1G2 GATAD2A CCDC43 RTL6 CES2 SFXN4 RRP1B NUP85 MYBL1 TMEM164 FGL2 NOP14-AS1 TUBB2A ZNF785 LINC02901 TERF1 NCAPH RABGGTB TLE3
WDR18 TMED2 CYB5B SLC43A2 SLC25A46 AKT3 ZNF845 DDAH2 SARS2 GAS5 GATC LOC439994 ABHD11 NEU2 CCNT2 PDCL3 TOPBP1 DES PPP1R3C LIPT2 CDCA7L STARD3 MRM3 REEP2 UTP4
USP2 H2BC7 LOC100287314 CEP20 TTLL5 SIRAL1 VPS28 KLHL42 CAP1 FCHO2 AP5S1 CKAP5 ATP6AP2 RAB5IF ZNF271P C6orf52 SLC7A6OS CASP9 DDRGK1 MIR3917 CAB39L PLCD4 FIGN SEC24C BDH2
SLC25A33 MON1A LOC100287765 EEF1E1-BLOC1S5 C19orf12 LAMTOR4 ZNF260 PML SNORA18 ZDHHC7 METTL1 ELOF1 CDON CAMK2N1 ACBD6 PICK1 FGF14-IT1 SGMS1 ZNF789 RNF169 IQCE MRPL9 SIRT5 C5orf46 MECR
PNPLA3 RBBP9 TYSND1 LOC100129917 FERRY3 DNAI3 SPATA4 GFRA1 TMEM253 POC1A MIR4797 PGBD5 PAWR LOC645431 MIR425 CLHC1 CDCA7 KHDC4 ORC2 MIR4748 MRRF SLC12A2-DT AKIRIN1 PWP1 LOC158572
CLP1 MIR589 OPHN1 GMIP RMND5B EXOC7 VPS33A PIGC ZNF14 NMRK1 MBNL1-AS1 RAMP1 CD24 ZSWIM7 PHOSPHO2-KLHL23 COPB2 LOC81691 SLC36A1 TOP3B CPSF7 CDIPT HSDL2 PHRF1 POLR3H ZNF286A
GOLIM4 MRPS31 SLC9B1 MINK1 MGC16275 H4C16 RBAK-RBAKDN RPS6KA5 FAM110A ARHGAP42 ALKBH2 SRSF6 MAN2C1 CTSC MED1 SMIM15 MIR1304 ZNF426 MPHOSPH10 PIGY ZNF544 MIR152 RAB18 TMEM39B C1orf35
PLCXD2 NEK11 RUFY1 TMEM167A ARF5 CREB5 SIX4 COX5B BCL9 BCKDHA CLCN3 ZFAT ZNF221 TMEM184B TMEM14B OLFML3 COX11 LOC654342 TBL3 SNORA57 TSNAXIP1 PMS2P1 C14orf119 ZNF354B CFAP53
ZC3H8 PDIA4 IL11RA ZBTB25 ATP5F1E AIFM1 LRP6 FRG1BP TPM3 ING2 NKIRAS1 IQUB MIR591 FRG1 XPO6 ZNF580 FASTKD4 NUDCD3 H2BC12 MIF SLEAR PPCS LOC100131434 FSD1L DTWD2
GTF2H3 TSPAN10 EIF4A2 TMED10 PSPH NHLRC2 LOC219347 ZNF808 DST PCDHGA10 TSR2 GNAI1 ZNF25 AKAP7 ASCC2 UBE2A GSTCD F10 SLC35B4 ALKBH4 LGALS17A LSM10 ATP2C1 LRRC20 NMD3
SLC17A5 EIF3L SCARNA6 PDSS2 TTTY15 TEP1 SGSM3 VIRMA FBXL3 RNU11 PIGH ALKBH6 IGF2BP3 SRRT ZNF251 SEC61G SOS2 RUVBL1 ZNF442 TRIM45 JRKL MRPL11 RPUSD3 CDHR4 ZNF843
MOSPD3 LIN9 PHB2 PRDM5 BOD1L1 PITPNB ENDOG KIAA1614 RTCA ALPK1 MMS22L POLR3F CBY1 GPATCH3 ERG28 ERI2 ERBB2 WDR91 TWF2 ZNF10 CIP2A RPS25 MRPL20 PRMT7 ECM1
H4C8 IDH3G RRP15 BCDIN3D ZNF704 DNAJC28 LRR1 RABEPK BRPF1 LOC550643 MIR3978 SLIRP RHOT2 SAP30BP BBS2 FBXO38 GLIPR1L2 CD180 TRIM55 NPC2 LOC84989 CWC25 LACTB STXBP4 HSP90B1
SETDB1 CCDC138 PSME3 AGPAT5 TRIM63 SMG1 DELE1 PGAP1 TIMM8A RAD17 PPIL2 C22orf39 ZNF595 MYL10 VCPIP1 DDX51 SEC23A COPG1 TBC1D22A ZMAT2 NARS2 SAP18 COP1 PEMT PREB
EDRF1 TARS2 SUPT16H LOC100507564 RPS16 CDC123 DNAJC18 HIGD2A YTHDF3 GPATCH2 ZNF250 CCDC124 UBE2E2 LOC100125556 PSMC5 PPIL3 MRPS21 IFT22 ERLIN1 ABCD3 SMNDC1 HES1 TMEM230 TRPC1 TRIM52
AARS2 RBMXL1 UBLCP1 MAGI2 DBNL SLC41A1 UBA52 USP15 SLC38A10 TYW5 GDAP2 MYNN TMEM268 NEK8 FBXO22 KRTAP1-5 IFT70A CPA4 SLC25A27 TMEM170A FECH LINC00114 TSG101 CPE PPP3CA-DT
BLOC1S3 ZNF783 ZBTB48 FST NUBPL SLC25A11 AMPD1 ZNF182 TARBP2 RPRD2 RPL9 EPSTI1 SMC1A ARL6IP6 CDK5RAP2 ASB18 MFSD1 MIB2 DDX10 POT1 FBXW8 ZNF780B TRAPPC13 METTL25B AARS1
AXIN2 SCNM1 SMCR5 NARF LOC645212 DGKH TMEM67 CXXC1P1 SP110 GOPC TRIM8 CNPY3 DKFZP566F0947 DNAJA1 MRE11 STX5 LINC01588 IPPK ADAT2 MRPL37 ATP6V0B SEMA6A CCNL2 COA6 CCDC13
ERBIN MFAP3 CREBRF NUDT18 ELAC2 MON2 SENP5 ADGRD1 PALB2 RPUSD4 UBA1 UMODL1-AS1 PIGX NBR2 LOC643542 CTSK BRAF POLG FIZ1 RAP2C ZNF667 TMEM135 NDUFA8 CREBL2 SURF6
DIPK1A IL6R HINFP PUS1 APTX TUSC2 TCF25 RANBP2 ACP2 LSMEM2 TCEAL8 ZNF333 ZCCHC9 MEX3B CHSY1 RSL1D1 MCMDC2 LOC728730 USO1 NPTN KAT6A C16orf46 RFXANK PPP4R1 KRT34
RBM4 SLC35E2B ZNF566 CCDC7 MRPL35 SLC25A17 SLC30A6 HOXB4 CCDC107 MIS18BP1 ZNF133 DAD1 MED27 SYNPO2 LOC100130992 TMEM62 SWT1 CAND1 MIR3652 TXN2 RHOJ FAM174A ZNF562 TRAPPC2B LOC100286938
EEF1E1 CCDC87 ZBTB5 SNHG12 COMMD8 UPF3A PSMC4 ZNF660 CHTOP RUNDC1 PALS1 CCDC110 SELENOI ZSCAN25 MIR4453HG DUSP10 EXTL3 NSMCE2 NUDT9 WDR5B WDR20 SPSB2 FAF2 RRP1 ZNF174
SCARNA3 ABHD13 MATN3 FNIP1 GOLGA5 LOC285692 CEP57L1 LOC100505666 RIOK2 PLEKHJ1 SEC16A NDUFB3 SLC26A6 KDM6A PRPSAP2 GTF3C5 ATP6V0A1 ZER1 PDCD2 MIR218-1 CFAP210 KCMF1 SNHG8 SLC25A14 GNAI3
ZNF510 CRAT M1 WDR54 SLC25A32 PIBF1 COX7B CALCRL KLHL12 LSG1 LOC100507495 TMEM203 WDR45 NME6 CCDC102A NDUFB11 LOC100506810 CWC22 INAVA POLD1 ZNF354C TMEM45A CFAP206 GUSB DNAJC8
EEF1DP3 TUT4 HSPA2 CASTOR3P C1QTNF2 ARMH1 ITGB1BP2 THNSL1 EFHD1 PSMB3 GNL3L FUT2BP KDM6B PDK4 LOC100134713 IFT70B CTR9 ENG ZNF837 PEX11G MED7 NUCLEOLIN LOC400657 KLC4 PAGR1
TENT4B AVPR2 ATRN IFRD1 PRMT9 ZNF222 RSBN1 MRPS34 BRD8 ZNF76 TRMU TSNAX NMI TELO2 SLC35B1 RIPK2 RAPGEF2 WDR4 COX7A2 CEP162 GFM2 CCDC159 PSAT1 PCSK5 ARL15
PTGFRN MIR155 BRIX1 SLC16A5 ZNF180 RBM23 ALDH4A1 RFX2 LOC284408 VRK2 ZNF234 DUT MAK16 TEKTIP1 TATDN3 AHCTF1 SCFD1 ZNF684 ABCF2 RHOQ TAB3 TSEN15 POLR2K ZNF266 SPIN2B
PGAP3 SNTB2 LOC729506 VCF1 PGM5P2 INTS13 ATP9B ST13 ANKS6 MAMDC2 MRPL38 NPPA CNOT6L POLR3C CAT CDK2AP2 COQ10A LOC643923 APBB3 NAB1 SELENOK FPGT-TNNI3K ZNF74 WDR82 GORAB
ATF5 FAU LSM4 MEIS2 PDCD6 ZNF800 SLC44A1 ZNF772 SNX14 TIMELESS TRAPPC2 HEXA-AS1 IPO5 CNRIP1 ZNF582 MRPL21 WWC2 PRMT3 GNL3 ZCCHC17 ALG10B UNK WDR3 ZNF862 TSLIG2
PPP2R5A ZFAND1 FMC1 PEX16 WDR73 MIR185 FBXW11 LOC100287015 SLC60A2 CHST10 ZNF740 TWNK KATNA1 STAT6 SNRPA PLEKHG4 DTX3L ZXDB CEP135 FLJ37035 ZFP37 ARHGEF11 CEP350 ERCC6L2-AS1 TEK
LOC100133612 ARB2A NBAS BTBD7 MIR4669 BCRP3 TNIP2 POC1B GNL2 WBP1 SNF8 DICER1-AS1 DPM1 SYNRG RAB11FIP2 ZNF571 HOMER1 SH3RF3 MEGF9 DDX39A SPRTN BAX ECD TIRAP CIDECP1
TMUB2 TMPO ZC3H6 ADIPOR2 FBXO48 WDR83 TECPR2 TMEM9 REV1 PRKRIP1 MRPS18C ELP6 NSUN6 LOC100271702 CCT6A2P BRMS1 NRIP2 HAX1 ZNF623 LOC387723 ZNF621 ZNF823 LOC253039 IL17RC ZC3H13
TMEM250 PRDX4 TOR1B FAM117B GET3 ALG11 HMGA1P7 RPL7L1 ELP3 ANKRD26 CLCN4 GPATCH4 LOC100499467 MRPS35 MUL1 PURA MDK FAM161B ST13P4 LINC02872 ZNF773 ATP6V1E1 CXorf58 LIG4 HJV
ELMOD3 ERCC3 SNX27 ACOT13 USP25 ESM1 HSD17B6 DEDD ECE1 USP28 LY6K ZNF391 FNTA CCT7 LRRIQ3 PGAP2 CENPL GOLT1B FLJ13224 COQ10B LOC100289361 SPOCK1 UBE2D4 NUP88 RNF32-DT
ASB16 UPP1 NDUFS7 UBXN1 LOC100131067 ARSJ ASB1 IKBKE C1orf52 ZNF671 TTC27 GTF3C2 JTB TSTD1 NFATC2 ZNF565 RWDD2A ADNP2 INTS12 CLIP1 EMSY SF3B1 PAN2 VAMP1 ZNF770
ESD IK PLA2R1 UNC79 LIPT1 LINC00471 TRMT10B KPTN PLPBP PC RBM10 DPY19L4 LOC151658 CCT6A SCAMP4 MAP3K11 NUP43 MTRF1 METTL18 RIOK1 ANKHD1-EIF4EBP3 USP51 TMED1 MAP1LC3C LOC90834
C5orf15 ZNF202 FBXW2 SCFD2 DEGS1 MED28 TFF3 POLR3A LOC339290 VPS33B PYGB NABP1 SNRNP200 TOR2A AMN1 SPTLC1 SLC7A7 CUL2 LOC100499227 PRRT1 LOC100506012 CDCA2 GGCX RPL22 TIMM17A
P2RX6 DRAM2 PLEKHM3 CYTH2 SNX5 WDR19 TOMM40L VMA12 UBR7 RBM34 PRKAG3 AASDHPPT MRPL48 SUPT3H ERP44 TMEM208 TIGD6 NME1 RPS9 EIF2B2 ZNF300 RPS6KB2 RNASEH1 DCUN1D5 CS
HS2ST1 MPHOSPH6 POC1B-GALNT4 DPY19L1 LARP1B BTN3A1 LOC100288974 ITGB1BP1 TERF2 SLC71A2 LOC595101 MIR4741 ZNF16 ZNF670-ZNF695 DMAP1 LCLAT1 TAF6 SEC61B CTU1 MRPS15 KLHL21 KLF13 SAMD12 LTA4H
